Organism: Rattus norvegicus
Source: miEAA, GO Annotations indirect mature

microRNAs (3):
rno-miR-132-3p rno-miR-139-5p rno-miR-145-5p

microRNA set: response to manganese ion (GO:0010042)
